tracheoesophageal septum formation
Mus musculus, Gene Ontology annotations

The process that gives rise to the tracheoesophageal septum. This process pertains to the initial formation of a structure from unspecified parts.

Identifier: GO:1905327
Synonyms: esophagotracheal septum formation
Parent terms: is a anatomical structure formation involved in morphogenesis
Aspect: biological process
Evidence codes: IMP mutant phenotype

Genes annotated directly (1):
- Shh (sonic hedgehog signaling molecule): acts upstream of or within, IMP PMID:9731532
